Organism: Mus musculus
Source: Gene Ontology annotations
Aspect: biological process
Evidence codes: IBA biological aspect of ancestor; IMP mutant phenotype

Genes annotated directly (1):
- Repin1 (replication initiator 1): acts upstream of or within, IMP PMID:20727851 | involved in, IMP PMID:20727851; IBA

Further genes annotated to more specific terms (38):
- Acsl6 (acyl-CoA synthetase long-chain family member 6)
- Pla2g6 (phospholipase A2, group VI)
- Map2k6 (mitogen-activated protein kinase kinase 6)
- Cyp4f15 (cytochrome P450, family 4, subfamily f, polypeptide 15)
- Hrh2 (histamine receptor H2)
- Akt2 (Akt serine/threonine kinase 2)
- Oxt (oxytocin)
- Avpr1b (arginine vasopressin receptor 1B)
- Mif (macrophage migration inhibitory factor (glycosylation-inhibiting factor))
- Syk (spleen tyrosine kinase)
- Acsl1 (acyl-CoA synthetase long-chain family member 1)
- Atp5pf (ATP synthase peripheral stalk subunit F6)
- Thbs1 (thrombospondin 1)
- Irs2 (insulin receptor substrate 2)
- Pla2r1 (phospholipase A2 receptor 1)
- P2ry2 (purinergic receptor P2Y, G-protein coupled 2)
- Tnfsf11 (tumor necrosis factor (ligand) superfamily, member 11)
- Fabp3
- Agtr2 (angiotensin II receptor, type 2)
- Acsl5 (acyl-CoA synthetase long-chain family member 5)
- Edn1 (endothelin 1)
- Eprs1 (glutamyl-prolyl-tRNA synthetase 1)
- Pla2g4a (phospholipase A2, group IVA (cytosolic, calcium-dependent))
- Acsl4 (acyl-CoA synthetase long-chain family member 4)
- Pla2g10 (phospholipase A2, group X)
- P2rx7 (purinergic receptor P2X, ligand-gated ion channel, 7)
- Erfe (erythroferrone)
- Il1a (interleukin 1 alpha)
- Sstr4 (somatostatin receptor 4)
- Il1b (interleukin 1 beta)
- Mapk9 (mitogen-activated protein kinase 9)
- Fis1 (fission, mitochondrial 1)
- Hrh3 (histamine receptor H3)
- Ptges (prostaglandin E synthase)
- Pla2g3 (phospholipase A2, group III)
- Ntsr1 (neurotensin receptor 1)
- Tnfrsf11a (tumor necrosis factor receptor superfamily, member 11a, NFKB activator)
- Akt1 (Akt serine/threonine kinase 1)

GO term: regulation of fatty acid transport
Any process that modulates the frequency, rate or extent of fatty acid transport.
Identifier: GO:2000191
Parent terms: is a regulation of lipid transport; is a regulation of organic acid transport
Regulates: regulates fatty acid transport
Child terms with annotated genes: regulation of icosanoid secretion (27); regulation of long-chain fatty acid import into cell (9); negative regulation of fatty acid transport (10); positive regulation of fatty acid transport (27)
